Pathway: ARMS-mediated activation
Species: Rattus norvegicus
Database: Reactome, Enrichment Map gene sets
Identifier: 10184657
Note: members projected from human orthologs

Genes (5):
Kidins220, Ngf, Rap1a, Ntrk1, Crk
